Organism: Homo sapiens
Source: miEAA, miRTarBase mature

microRNAs (4):
- hsa-miR-19a-3p
- hsa-miR-19b-3p
- hsa-miR-4537
- hsa-miR-5586-3p

microRNA set: WDR20
